Organism: Macaca mulatta
Source: Gene Ontology annotations
Aspect: cellular component
Evidence codes: IEA electronic annotation

Genes annotated directly (2):
- BIRC2 (baculoviral IAP repeat containing 2): part of, IEA
- DIABLO (diablo IAP-binding mitochondrial protein): part of, IEA

GO term: survivin complex
A protein complex that negatively regulates apoptotic processes. Complex contains a component which belongs to the family of baculoviral IAP (inhibitor of apoptosis) repeat-containing proteins.
Identifier: GO:1990713
Synonyms: Baculoviral IAP repeat-containing protein 5 complex
Parent terms: is a nuclear protein-containing complex
